beta-mannosidosis
Danio rerio, Alliance of Genome Resources disease annotations

A lysosomal storage disease that has material basis in deficiency of the beta-A-manosidase enzyme resulting in the disruption of N-linked glycoprotein oligosaccharide catabolism.

Identifier: DOID:3633
Synonyms: BETA-D-MANNOSIDOSIS; beta-mannosidase deficiencies; beta Mannosidase Deficiency; beta-Mannosidoses; Lysosomal beta A Mannosidosis; Lysosomal beta-Mannosidase Deficiencies
Parent terms: is a lysosomal storage disease; is a Mannosidase Deficiency Diseases
Evidence codes: IEA electronic annotation

Associated genes (1):
- manba (mannosidase, beta A, lysosomal): implicated via orthology, IEA based on MANBA (Hsa), Manba (Mmu)
